# Heart-L1-Fibroblast

Organism: Homo sapiens
Source: Enrichr library Azimuth 2023
Set type: marker genes of a cell type
Resource: https://azimuth.hubmapconsortium.org/

Genes (9):
- ABCA6 (ATP binding cassette subfamily A member 6)
- ABCA9 (ATP binding cassette subfamily A member 9)
- ACSM3 (acyl-CoA synthetase medium chain family member 3)
- APOD (apolipoprotein D)
- CFD (complement factor D)
- GSN (gelsolin)
- KAZN (kazrin, periplakin interacting protein)
- LAMA2 (laminin subunit alpha 2)
- MGP (matrix Gla protein)
